Organism: Drosophila melanogaster
Source: Gene Ontology annotations
Aspect: molecular function
Evidence codes: IBA biological aspect of ancestor; IPI physical interaction

Genes annotated directly (26):
- CG13994 (uncharacterized protein): enables, IBA
- CG31244 (uncharacterized protein): enables, IPI with flw PMID:17007873; IPI with Pp1-13C PMID:17007873; IPI with Pp1alpha-96A PMID:17007873; IPI with Pp1-87B PMID:17007873
- CG31457 (uncharacterized protein): enables, IPI with flw PMID:17007873; IPI with Pp1-13C PMID:17007873; IPI with Pp1alpha-96A PMID:17007873; IPI with Pp1-87B PMID:17007873
- CG42748 (uncharacterized protein): enables, IPI with flw PMID:17007873; IPI with Pp1-13C PMID:17007873; IPI with Pp1alpha-96A PMID:17007873; IPI with Pp1-87B PMID:17007873
- CG7029 (uncharacterized protein): enables, IPI with flw PMID:17007873; IPI with Pp1-13C PMID:17007873; IPI with Pp1alpha-96A PMID:17007873; IPI with Pp1-87B PMID:17007873
- CG9933 (uncharacterized protein): enables, IPI with flw PMID:17007873; IPI with Pp1-13C PMID:17007873; IPI with Pp1alpha-96A PMID:17007873; IPI with Pp1-87B PMID:17007873
- corolla (corolla): enables, IPI with flw PMID:17007873; IPI with Pp1-13C PMID:17007873; IPI with Pp1alpha-96A PMID:17007873; IPI with Pp1-87B PMID:17007873
- ec (echinus): enables, IPI with flw PMID:17007873; IPI with Pp1-13C PMID:17007873; IPI with Pp1alpha-96A PMID:17007873; IPI with Pp1-87B PMID:17007873
- Gbs-70E (Glycogen binding subunit 70E): enables, IPI with flw PMID:24727027; IPI with Pp1-13C PMID:24727027; IPI with Pp1alpha-96A PMID:24727027; IPI with Pp1-87B PMID:24727027; 1 more
- Gbs-76A (Glycogen binding subunit 76A): enables, IPI with flw PMID:17007873; IPI with Pp1-13C PMID:17007873; IPI with Pp1alpha-96A PMID:17007873; IPI with Pp1-87B PMID:17007873; 1 more
- I-2 (Inhibitor-2): enables, IPI with flw PMID:17007873; IPI with Pp1-13C PMID:17007873; IPI with Pp1alpha-96A PMID:17007873; IPI with Pp1-87B PMID:17007873
- I-3 (Inhibitor-3): enables, IPI with flw PMID:17007873; IPI with Pp1-13C PMID:17007873; IPI with Pp1alpha-96A PMID:17007873; IPI with Pp1-87B PMID:17007873; 1 more
- mars (mars): enables, IPI with flw PMID:17007873; IPI with Pp1-13C PMID:17007873; IPI with Pp1alpha-96A PMID:17007873; IPI with Pp1-87B PMID:17007873
- MYPT-75D: enables, IPI with flw PMID:17007873
- neb (nebbish): enables, IPI with flw PMID:17007873; IPI with Pp1-13C PMID:17007873; IPI with Pp1alpha-96A PMID:17007873; IPI with Pp1-87B PMID:17007873; 1 more
- NiPp1: enables, IPI with flw PMID:17007873; IPI with Pp1-13C PMID:17007873; IPI with Pp1alpha-96A PMID:17007873; IPI with Pp1-87B PMID:17007873
- Nop17l (Nop17 like): enables, IPI with flw PMID:17007873; IPI with Pp1-13C PMID:17007873; IPI with Pp1alpha-96A PMID:17007873; IPI with Pp1-87B PMID:17007873
- pico (pico): enables, IPI with flw PMID:17007873; IPI with Pp1-13C PMID:17007873; IPI with Pp1alpha-96A PMID:17007873; IPI with Pp1-87B PMID:17007873
- PNUTS: enables, IPI with flw PMID:17007873; IPI with Pp1-13C PMID:17007873; IPI with Pp1alpha-96A PMID:17007873; IPI with Pp1-87B PMID:17007873; 1 more
- Ppi1: enables, IPI with flw PMID:17007873; IPI with Pp1-13C PMID:17007873; IPI with Pp1alpha-96A PMID:17007873; IPI with Pp1-87B PMID:17007873
- PPP1R15: enables, IPI with flw PMID:17007873; IPI with Pp1-13C PMID:17007873; IPI with Pp1alpha-96A PMID:17007873; IPI with Pp1-87B PMID:17007873
- Sara (Smad anchor for receptor activation): enables, IPI with flw PMID:17007873; IPI with Pp1-13C PMID:17007873; IPI with Pp1alpha-96A PMID:17007873; IPI with Pp1-87B PMID:17007873
- Spindly (spindly): enables, IPI with flw PMID:17007873; IPI with Pp1-13C PMID:17007873; IPI with Pp1alpha-96A PMID:17007873; IPI with Pp1-87B PMID:17007873
- trx (trithorax): enables, IPI with flw PMID:17007873; IPI with Pp1-13C PMID:17007873; IPI with Pp1alpha-96A PMID:17007873; IPI with Pp1-87B PMID:17007873
- ZAP3 (ZAP3): enables, IPI with flw PMID:17007873; IPI with Pp1-13C PMID:17007873; IPI with Pp1alpha-96A PMID:17007873; IPI with Pp1-87B PMID:17007873
- Zasp66 (Z band alternatively spliced PDZ-motif protein 66): enables, IPI with flw PMID:17007873; IPI with Pp1-13C PMID:17007873; IPI with Pp1alpha-96A PMID:17007873; IPI with Pp1-87B PMID:17007873

GO term: protein phosphatase 1 binding
Binding to a protein phosphatase 1.
Identifier: GO:0008157
Parent terms: is a protein phosphatase binding
